Organism: Mus musculus
Source: Alliance of Genome Resources disease annotations
Evidence codes: IEA electronic annotation; TAS traceable author statement

Associated genes (1):
- Crybb2 (crystallin, beta B2): implicated, TAS (Crybb2<Lop19>); TAS (Crybb2<Phil>) PMID:1707874; TAS (Crybb2<Aey2>) PMID:11381063 | implicated via orthology, IEA based on CRYBB2 (Hsa)

Disease: cataract 3 multiple types
A cataract that has material basis in heterozygous mutation in the beta-B2-crystallin gene (CRYBB2) on chromosome 22q11.
Identifier: DOID:0110269
Synonyms: cataract 3 multiple types with or without microcornea; Cataract, Congenital, Blue Dot Type, 2; CTRCT3
Parent terms: is a autosomal dominant disease; is a cataract
